SAMD4A (Homo sapiens): relations recorded in curated interaction databases

SAMD4A interacts with AKAP8L (IntAct/BioGRID) [PMID 32296183]; ANKRA2 (IntAct/BioGRID) [PMID 32296183]; BAG4 (IntAct/BioGRID) [PMID 32296183]; BASP1 (IntAct/BioGRID) [PMID 30833792]; CEP85 (IntAct) [PMID 36931259]; CLINT1 (IntAct/BioGRID) [PMID 30833792]; CNOT1 (IntAct) [PMID 36931259]; CNOT2 (IntAct) [PMID 36931259]; CSDE1 (IntAct/BioGRID) [PMID 28514442]; DCAF4 (BioGRID) [PMID 37689310]; DDB2 (IntAct/BioGRID) [PMID 28514442]; GAN (IntAct/BioGRID) [PMID 28514442, 33961781]; GARRE1 (IntAct/BioGRID) [PMID 29395067, 36931259]; GOLGA2 (IntAct/BioGRID) [PMID 25416956]; H4C1 (BioGRID) [PMID 30804502]; H4C11 (BioGRID) [PMID 30804502]; H4C12 (BioGRID) [PMID 30804502]; H4C13 (BioGRID) [PMID 30804502]; H4C14 (BioGRID) [PMID 30804502]; H4C15 (BioGRID) [PMID 30804502]; H4C16 (BioGRID) [PMID 30804502]; H4C2 (BioGRID) [PMID 30804502]; H4C3 (BioGRID) [PMID 30804502]; H4C4 (BioGRID) [PMID 30804502]; H4C5 (BioGRID) [PMID 30804502].
SAMD4A interacts with H4C6 (BioGRID) [PMID 30804502]; H4C8 (BioGRID) [PMID 30804502]; H4C9 (BioGRID) [PMID 30804502]; HNRNPH1 (BioGRID) [PMID 26760575]; HSF2BP (IntAct/BioGRID) [PMID 32296183]; HTT (IntAct) [PMID 32814053]; IGF2BP1 (IntAct) [PMID 36931259]; INPPL1 (IntAct/BioGRID) [PMID 28514442, 33961781, 36931259]; KIF23 (BioGRID) [PMID 31586073]; LIMCH1 (IntAct/BioGRID) [PMID 30833792]; LNPK (BioGRID) [PMID 34079125]; LRFN4 (BioGRID) [PMID 33961781]; MEOX2 (BioGRID) [PMID 32296183]; MTUS2 (IntAct/BioGRID) [PMID 32296183]; NFKBID (IntAct/BioGRID) [PMID 32296183]; NUTM1 (IntAct/BioGRID) [PMID 25416956, 32296183]; PDP1 (IntAct/BioGRID) [PMID 28514442]; PRDM6 (IntAct/BioGRID) [PMID 32296183]; PRKAB2 (IntAct/BioGRID) [PMID 32296183]; PRNP (BioGRID) [PMID 36543142]; PUM1 (IntAct) [PMID 36931259]; RGPD3 (IntAct) [PMID 36931259]; RPS29 (IntAct/BioGRID) [PMID 30833792]; RTCB (IntAct/BioGRID) [PMID 30833792]; SAMD4B (IntAct/BioGRID) [PMID 28514442, 33961781].
SAMD4A interacts with SFN (IntAct/BioGRID) [PMID 15778465, 36931259]; TBC1D21 (IntAct/BioGRID) [PMID 32296183]; TNIP1 (IntAct/BioGRID) [PMID 28514442, 33961781]; TNRC6A (IntAct) [PMID 36931259]; TNRC6B (IntAct) [PMID 36931259]; TRIM25 (BioGRID) [PMID 29117863]; TRIM67 (BioGRID) [PMID 36215168]; UPF1 (IntAct) [PMID 36931259]; XPO1 (BioGRID) [PMID 26673895]; YTHDF1 (IntAct) [PMID 36931259]; YTHDF2 (IntAct) [PMID 36931259]; YWHAB (IntAct/BioGRID) [PMID 24255178, 28514442, 30833792, 33961781, 36931259]; YWHAE (IntAct/BioGRID) [PMID 28514442, 33961781, 36931259]; YWHAG (IntAct/BioGRID) [PMID 15324660, 17353931, 28514442, 30833792, 33961781, 36931259]; YWHAH (IntAct/BioGRID) [PMID 28514442, 30833792, 33961781, 36931259]; YWHAQ (IntAct/BioGRID) [PMID 28514442, 30833792, 33961781, 36931259]; YWHAZ (IntAct/BioGRID) [PMID 28514442, 30833792, 33961781, 36931259].